GO term: cell redox homeostasis
Species: Canis lupus familiaris
Database: Gene Ontology annotations
Description: Any process that maintains the redox environment of a cell or compartment within a cell.
Identifier: GO:0045454
Parent terms: is a cellular homeostasis
Aspect: biological process
Evidence codes: IBA biological aspect of ancestor; IEA electronic annotation

Genes annotated directly: involved in, IEA (36):
- A0A8I3NP28
- CHD6 (chromodomain helicase DNA binding protein 6)
- DNAJC10 (DnaJ heat shock protein family (Hsp40) member C10)
- DNAJC16 (DnaJ heat shock protein family (Hsp40) member C16)
- EGLN2 (egl-9 family hypoxia inducible factor 2)
- ERO1A (endoplasmic reticulum oxidoreductase 1 alpha)
- ERP44 (endoplasmic reticulum protein 44)
- GCLC (glutamate-cysteine ligase catalytic subunit)
- GLRX3 (glutaredoxin 3)
- GPX1 (glutathione peroxidase 1)
- LOC119868760 (thioredoxin domain-containing protein 12-like)
- NFE2L2 (NFE2 like bZIP transcription factor 2)
- NHLRC2 (NHL repeat containing 2)
- NME8 (NME/NM23 family member 8)
- NQO1 (NAD(P)H quinone dehydrogenase 1)
- NXN (nucleoredoxin)
- NXNL1 (nucleoredoxin like 1)
- P4HB (prolyl 4-hydroxylase subunit beta)
- PDIA2 (protein disulfide isomerase family A member 2)
- PDIA3 (protein disulfide isomerase family A member 3)
- PDIA4 (protein disulfide isomerase family A member 4)
- PDIA5 (protein disulfide isomerase family A member 5)
- PDIA6 (protein disulfide isomerase family A member 6)
- PDILT (protein disulfide isomerase like, testis expressed)
- QSOX1 (quiescin sulfhydryl oxidase 1)
- QSOX2 (quiescin sulfhydryl oxidase 2)
- SCO1 (synthesis of cytochrome C oxidase 1)
- SCO2 (synthesis of cytochrome C oxidase 2)
- SELENOS (selenoprotein S)
- TMX1 (thioredoxin related transmembrane protein 1)
- TMX2 (thioredoxin related transmembrane protein 2)
- TMX3 (thioredoxin related transmembrane protein 3)
- TXNDC11 (thioredoxin domain containing 11)
- TXNDC15 (thioredoxin domain containing 15)
- TXNDC5 (thioredoxin domain containing 5)
- TXNDC8 (thioredoxin domain containing 8)

Genes annotated directly: involved in, IBA; IEA (17):
- A0A8I3N0Y4
- A0A8I3SBY6
- PRDX6 (peroxiredoxin 6)
- TXNDC2 (thioredoxin domain containing 2)
- A0A8I3PGW6
- PRDX2 (peroxiredoxin 2)
- PRDX5 (peroxiredoxin 5)
- A0A8I3NJR8
- SELENOT (selenoprotein T)
- A0A8I3PI24
- A0A8I3NXE5
- A0A8I3NHE7
- PRDX3 (peroxiredoxin 3)
- PRDX4 (peroxiredoxin 4)
- PRDX1 (peroxiredoxin 1)
- A0A8I3S5X5
- KRIT1 (KRIT1 ankyrin repeat containing)

Genes annotated directly: involved in, IEA; IBA (4):
- TXNRD1 (thioredoxin reductase 1)
- TXNRD2 (thioredoxin reductase 2)
- GSR (glutathione-disulfide reductase)
- TXNRD3 (thioredoxin reductase 3)
